Phenotype: Increased urinary taurine
Species: Homo sapiens
Database: Human Phenotype Ontology gene annotations
Description: Increased concentration of taurine in the urine.
Identifier: HP:0003166
Parent terms: is a Increased urine proteinogenic amino acid derivative level

Genes with this phenotype in their diseases (3):
- GPHN (gephyrin): sulfite oxidase deficiency due to molybdenum cofactor deficiency type C (OMIM:615501, 1/1)
- MOCS1 (molybdenum cofactor synthesis 1): sulfite oxidase deficiency due to molybdenum cofactor deficiency type A (OMIM:252150)
- MOCS2 (molybdenum cofactor synthesis 2): sulfite oxidase deficiency due to molybdenum cofactor deficiency type B1 (OMIM:252160)
